pilomatrixoma
Homo sapiens, Alliance of Genome Resources disease annotations

A tumor composed of cells resembling those of the hair matrix, which undergo 'mummification' and may calcify. It is a relatively uncommon tumor, which may occur at any age from infancy. The majority of patients are under 20, and females are affected more than males. The lesion is usually a solitary deep dermal or subcutaneous tumor 3-30 mm in diameter, situated in the head, neck, or upper extremity. (From Rook et al., Textbook of Dermatology, 4th ed, p2401)

Identifier: DOID:5374
Synonyms: benign pilomatricoma; benign pilomatrixoma; Calcifying Epithelioma of Malherbe; Epithelioma Calcificans Of Malherbe; Malherbe calcifying epithelioma; pilomatricoma
Parent terms: is a hair follicle neoplasm; is a Basal Cell Neoplasms
Evidence codes: IAGP association of genotype and phenotype

Associated genes (1):
- CTNNB1 (catenin beta 1): implicated, IAGP
